# cellular response to estrogen stimulus (GO:0071391)

Organism: Mus musculus
Source: miEAA, GO Annotations indirect mature

microRNAs (22):
- mmu-miR-216a-5p
- mmu-miR-149-5p
- mmu-miR-335-3p
- mmu-miR-125b-1-3p
- mmu-miR-3076-5p
- mmu-miR-466k
- mmu-miR-466l-5p
- mmu-miR-503-5p
- mmu-miR-466i-5p
- mmu-miR-669b-5p
- mmu-miR-181a-5p
- mmu-miR-5112
- mmu-miR-466d-5p
- mmu-miR-653-5p
- mmu-miR-3097-3p
- mmu-miR-122-5p
- mmu-miR-493-3p
- mmu-miR-3473c
- mmu-miR-7b-5p
- mmu-miR-466g
- mmu-miR-717
- mmu-miR-9-5p
